Gene list: MP_DECREASED_BONE_MARROW_CELL_NUMBER
Species: Mus musculus
Database: MSigDB 2026.2.Mm, Mammalian Phenotype Ontology
Description: decreased number of cells that make up the core cavities of bones when compared to the normal state
Exact source: MP:0000333

Members (86):
- Abcc10 (ATP-binding cassette, sub-family C member 10)
- Abl1 (Abl proto-oncogene 1, non-receptor tyrosine kinase)
- Arhgap1 (Rho GTPase activating protein 1)
- Arid5b (AT-rich interaction domain 5B)
- Asxl1 (ASXL transcriptional regulator 1)
- Atr (ataxia telangiectasia and Rad3 related)
- Bcl6 (B cell leukemia/lymphoma 6)
- Bmi1 (Bmi1 proto-oncogene, polycomb ring finger)
- Brca2 (breast cancer 2, early onset)
- Cacna1a (calcium channel, voltage-dependent, P/Q type, alpha 1A subunit)
- Ccnd3 (cyclin D3)
- Csf1 (colony stimulating factor 1 (macrophage))
- Csf3r (colony stimulating factor 3 receptor)
- Cxcl12 (C-X-C motif chemokine ligand 12)
- Cxcr4 (C-X-C motif chemokine receptor 4)
- Dkc1 (dyskeratosis congenita 1, dyskerin)
- Dst (dystonin)
- Ebf1 (early B cell factor 1)
- Elavl1 (ELAV like RNA binding protein 1)
- Esrra (estrogen related receptor, alpha)
- Fes (Fes proto-oncogene, tyrosine kinase)
- Flt3 (FMS-like tyrosine kinase 3)
- Flt3l (FMS-like tyrosine kinase 3 ligand)
- Fubp1 (far upstream element (FUSE) binding protein 1)
- Gab2 (growth factor receptor bound protein 2-associated protein 2)
- Gata1 (GATA binding protein 1)
- Gja1 (gap junction protein, alpha 1)
- Hax1 (HCLS1 associated X-1)
- Hoxa9 (homeobox A9)
- Hoxb4 (homeobox B4)
- Id1 (inhibitor of DNA binding 1, HLH protein)
- Ifng (interferon gamma)
- Ifngr1 (interferon gamma receptor 1)
- Ikzf1 (IKAROS family zinc finger 1)
- Il31ra (interleukin 31 receptor A)
- Il7 (interleukin 7)
- Il7r (interleukin 7 receptor)
- Inpp5d (inositol polyphosphate-5-phosphatase D)
- Kat6a (K(lysine) acetyltransferase 6A)
- Kit (Kit proto-oncogene receptor tyrosine kinase)
- Lig4 (ligase IV, DNA, ATP-dependent)
- Mdm2 (MDM2 proto-oncogene)
- Mvk (mevalonate kinase)
- Myc (Myc proto-oncogene, bHLH transcription factor)
- Nlk (nemo like kinase)
- Nudt15 (nudix hydrolase 15)
- Ociad1 (OCIA domain containing 1)
- Pclaf (PCNA clamp associated factor)
- Pfdn1 (prefoldin 1)
- Pgm3 (phosphoglucomutase 3)
- Phf19 (PHD finger protein 19)
- Phf20 (PHD finger protein 20)
- Picalm (phosphatidylinositol binding clathrin assembly protein)
- Prf1 (perforin 1 (pore forming protein))
- Prkdc (protein kinase, DNA activated, catalytic polypeptide)
- Procr (protein C receptor, endothelial)
- Ptpn2 (protein tyrosine phosphatase, non-receptor type 2)
- Rad50 (RAD50 double strand break repair protein)
- Rag2 (recombination activating gene 2)
- Rasa3 (RAS p21 protein activator 3)
- Rassf2 (Ras association (RalGDS/AF-6) domain family member 2)
- Rbm38 (RNA binding motif protein 38)
- Rel (Rel proto-oncogene, NFKB subunit)
- Rhbdf1 (rhomboid 5 homolog 1)
- Rnf8 (ring finger protein 8)
- Rpl27a (ribosomal protein L27A)
- Rps12 (ribosomal protein S12)
- Rps27l (ribosomal protein S27-like)
- Runx2 (runt related transcription factor 2)
- Serpini2 (serine (or cysteine) peptidase inhibitor, clade I, member 2)
- Sirt6 (sirtuin 6)
- Slc37a4 (solute carrier family 37 (glucose-6-phosphate transporter), member 4)
- Socs1 (suppressor of cytokine signaling 1)
- Sod2 (superoxide dismutase 2, mitochondrial)
- Son (Son DNA binding protein)
- Syk (spleen tyrosine kinase)
- Timp1 (tissue inhibitor of metalloproteinase 1)
- Tle4 (transducin-like enhancer of split 4)
- Tnfrsf11a (tumor necrosis factor receptor superfamily, member 11a, NFKB activator)
- Tnfsf11 (tumor necrosis factor (ligand) superfamily, member 11)
- Trat1 (T cell receptor associated transmembrane adaptor 1)
- Trp53 (transformation related protein 53)
- Usp1 (ubiquitin specific peptidase 1)
- Zfand2b (zinc finger, AN1 type domain 2B)
- Zfp142 (zinc finger protein 142)
- Zfp36l2 (zinc finger protein 36, C3H type-like 2)
